FOS (Fos proto-oncogene, AP-1 transcription factor subunit)
Homo sapiens, ChEA3, Enrichr query co-occurrence library

Content: the 300 genes that most often appear with the factor in gene lists submitted for enrichment analysis

Co-occurring genes (299):
EGR1 DUSP12 JUN JUNB FOSB ZFP36 ATF3 NR4A1 BHLHE40 BTG2 KLF4 DUSP6 EGR2 CDKN1A CCN1 RGS2 DDIT4 SGK1 KLF6 GADD45B IER3 IER2 MYC TXNIP NFKBIA
CCN2 PPP1R15A PTGS2 SOCS3 THBS1 CEBPB NR4A2 DUSP5 RHOB TRIB1 ID2 CXCL10 ID1 CXCL2 CCL2 NFKBIZ HOOK2 CEBPD FOSL2 VIM CCND1 SLC38A1 HMOX1 ADM MAFF
ANXA1 CXXC1 GADD45A CXCR4 PHLDA1 KLF2 NCOA3 SERPINE1 JUND HBEGF GATD3 TSC22D3 ZFP36L1 BTG1 EGR3 TNFAIP3 LGALS3 EMP1 VEGFA ERRFI1 CD44 ID3 AURKB IRS2 ICAM1
HSPB1 CSRNP1 IFITM3 MT2A IRF1 APOE LGALS1 FN1 NFIL3 CLU DLEC1 GDF15 ADAMTS1 GADD45G CITED2 COL1A1 STAT1 TGFBI S100A6 PLK2 S100A10 IGFBP3 KLF10 BCL6 PXDN
HSPA1A ITM2C ANXA2 CD74 DDR2 DUSP4 PMAIP1 NDRG1 C3 IL1B FTH1 S100A4 TIMP1 SPARC MCL1 PLAUR INSIG1 ACTB B2M NR4A3 SLC2A3 FOSL1 GEM LONP1 TNFRSF12A
HSPA8 IL6 CXCL8 CD9 CNTN1 SDC4 TIPARP TUBA1A PRNP SELENOP CTSS CSTB CYP1B1 S100A8 STAT3 PDK4 CCND2 DNAJB1 TIMP3 MAFB TINAGL1 CAV1 CXCL1 IGFBP5 HSPA5
SERPINE2 GPX3 PGAP3 EDN1 S100A9 AHNAK HIF1A LMNA VCAN ETS2 CA2 UBC ZFP36L2 SOX4 RGS1 IGFBP4 RND3 FABP5P1 TNC GSN IER5 HSP90AA1 TGM2 NOL3 SLC2A1
ABCA1 GBP2 PFKFB3 CEBPA H1-2 TOP2A MGP ETS1 CD14 LCN2 COL3A1 COLEC11 ALDH1A1 KLF9 TIMP2 ATP1B1 PLAU LGALS13 GJA1 ANGPTL4 LPL IFIT3 CTSB DDIT3 GLUL
RGCC ANXA3 CD55 LITAF SOCS2 RRM2 GRN TOB1 EPAS1 NUPR1 GPNMB ISG15 HERPUD1 LRIG1 TUBB6 LGMN PLPP3 COL1A2 FHL2 LDHA SIK1 BCL3 ARRDC3 CXCL12 CTSD
SMAD7 VSIG2 IFITM2 ACTA2 APP SERPINB8 G0S2 HTRA1 RGS16 CKB XBP1P1 MAP3K8 BASP1 CNRIP1 MMP9 DUSP2 COL4A1 NAMPT PTP4A3 SPRY2 SMIM29 CCL5 LGALS3BP TFRC AKAP12
ATF4 CDK1 SQSTM1 MTCH1 CD83 DHRS3 MKI67 TAGLN ACTG1 SMAD3 HMGCS1 SLC25A21 CTDSP2 SERPINH1 LDLR DCN SLC7A5 ADRB2 IFITM1 TAGLN2 DPYSL2 MMP2 IGFBP2 SLC7A11 SLC38A2
CD36 IRF8 TSC22D1 KRT18 IFI30 S100A11 HSPH1 PRSS23 PTGER4 ENC1 MCM2 TUBB2A RASD1 ISG20 PLIN2 ANXA5 CRYAB KCTD12 IFIT1 IFIT2 SOX9 THBD CCNA2 TOX4
